Set: MP_FLAT_HEAD
Species: Mus musculus
Database: MSigDB 2026.2.Mm, Mammalian Phenotype Ontology
Description: the appearance of a flattened surface outline or contour of a normally rounded head of an organism
Exact source: MP:0012174

Members (6):
- Apaf1 (apoptotic peptidase activating factor 1)
- Axin1 (axin 1)
- Kif14 (kinesin family member 14)
- Lmnb1 (lamin B1)
- Pgap2 (post-GPI attachment to proteins 2)
- Sf3b4 (splicing factor 3b, subunit 4)
